Transcription factor: ZNF569 (zinc finger protein 569)
Species: Homo sapiens
Database: ChEA3 tissue library, endocrine glands
Content: genes co-expressed with the factor in samples of this tissue

Co-expressed genes (300):
MED23, CT47A12, ZNF746, FBXO30, CCNYL2, GPR22, SLC22A4, TRAPPC6B, LINC03040, KRIT1, RAD17, SHD, BMP2K, ZCWPW1, GSKIP, FAM182B, RP11-468E2.4, SERPINI1, PIM1, SPTA1, USP48, ZNF23, MOSPD1, ERMAP, GPR146,
TMCC2, NOL4, EPB42, RHAG, SERPINB5, HIGD1AP16, CR1L, H3C4, RP11-363H12.1, AC136612.1, IPO8P1, SMIM45, HNRNPA1P41, TRIM10, CCRL2, COPS8P2, TSPO2, RP11-700F16.2, CT45A6, RP11-428F18.2, MEIKIN, XPO7, CTC-756D1.1, RP11-47F1.1, ARG1,
VN1R48P, RP11-76H14.2, RAD17P1, SEMG2, MTCYBP22, RNF19A, TRBV5-1, CD46P1, BTNL2, ATG2B, CIBAR1P1, RP11-42O15.2, CLIC4P1, ABCC13, CA8, PDCL2, RPL12P30, GS1-542M4.3, DMRTB1, GPHA2, FTLP15, SDE2, GYPB, H1-12P, NFE2,
PTGES3P3, ANKRD9, BPGM, SLC25A38P1, MED21, SMIM5, GRAP2, AL513412.1, AC004019.10, SDCBPP3, RP11-64D22.1, ZMYM6, EFCAB8, SLC17A4, TRIM23, DCUN1D1, ZNF560, CTD-2313D3.1, FRG1FP, CRIP3, NKPD1, SH3GL3, ELOA2, RP11-350E12.5, PHOSPHO1,
RP11-347H15.5, AC019129.1, KCTD9, ELOBP1, RP11-147K6.1, RP11-364B6.2, ASAH2, ACHE, RP11-55K22.2, RP11-697N18.3, TMCO5B, ZNF410, AC005086.1, UPF2, PAX4, CCDC174, GYPA, EEF1A1P27, HMBS, MYH6, MIGA1, HBM, ABCG2, SLC8A2, RAB3IL1,
TCP11L2, ERICH3, UBBP5, NCOA4, RP11-791G16.2, ASB7, CCDC13, HOXB5, ESX1, GAB1, COL4A6, RPLP0P7, IBA57, KLHL34, DPCD, AIRE, PPP3CB, OSBP2, DYDC2, USP15, AL031664.1, NDUFB4P11, CHURC1-FNTB, TTLL1, IQCF1,
RP11-134E15.2, RPL7P24, GATA1, RP3-468K18.7, DYRK1A, ACTBP1, ICAM4, AP3B1, GID8, MAP2K3, ACTG1P21, DCK, PCSK1, UBQLN1, CEP250, RNF8, SLC6A8, DYNC1LI1, TRIM9, CNGB1, NLRP7, TMEM131L, RP1-99E18.2, ZNF252P, DHX40,
RP11-270C12.3, MAU2, OR8B5P, TCEAL6, TMEM62, SOX6, TYW1B, COPS2, ZNF732, TBCC, GIP, TBX15, FTH1P20, RP1-102E24.1, RP11-1018J11.1, THOC2, NPM1P39, ALKBH2, ZNF24, ZNRD2, FECH, NUP133, USP37, LEPR, SCN3A,
ATG4D, ELAVL3, RP11-218E15.1, RP11-82H13.2, ST6GALNAC1, CPD, CCDC71L, EMSY, STAG2, NFIX, AHSP, DPM2, KSR2, VCF2, ELL2, GCLC, CLDN15, BCCIP, E2F4, KMT2E, SULT1C5P, ZNF487, MIOS, MPP1, SIRT7,
MOB1B, GOLGA4, CEP85, BAG2, CISD2, CTD-3092A11.1, SORBS1, ZNF517, YPEL3, MUSK, CAPZA2, RNF11, RBM22, RSPH9, NPM1P25, EYA4, RP11-402J6.3, SEC62, TBCEL, GTF3C3, ZNF700, ZNF510, HOXB13, FBXO34, AC002429.5,
PAQR3, GRPEL2, SACK1E, KPNA6, SLC25A40, LYL1, HECTD3, H2BC19P, RP3-454G6.2, THRAP3, ZNF146, BAALC, C21orf91, CD2AP, ZNF420, TERF2IP, CCDC136, AC074121.4, UBE3C, ZNF80, DDI2, RMP64, H2AZP3, CDC14B, SEPSECS,
USP6, SENP1, ADCY10P1, STRIP2, SKAP2, TASP1, FBXO47, PRUNE2, CYP1A2, BRINP3, EPB41, DNAJA2, TMIE, PNP, NUP205, MDGA2, SYT1, AC007040.11, TFRC, BNC2, TRIM58, GPATCH2L, RP11-507K12.1, BCKDHB, FIP1L1
